Organism: Aspergillus nidulans FGSC A4
Source: Gene Ontology annotations
Aspect: molecular function
Evidence codes: IBA biological aspect of ancestor; IDA direct assay; IEA electronic annotation; IGI genetic interaction; ISA sequence alignment; ISS sequence or structural similarity

Genes annotated directly (4):
- fphA (protein fphA): enables, IDA PMID:18931394
- nikA: enables, IBA; IEA
- tcsA: enables, IEA; ISA PMID:10905426
- tcsB: enables, IGI with SGD:S000001409 PMID:12406718; IEA; ISS PMID:12406718

Genes annotated directly: enables, IEA (8):
ANIA_02363, ANIA_03102, ANIA_03214, ANIA_04113, ANIA_04447, ANIA_04818, ANIA_06820, pkhB

Further genes annotated to more specific terms (4):
- ANIA_09048 (protein hk-8-7)
- ANIA_07945 (protein hk2)
- ypdA (protein ypdA)
- ANIA_02581 (protein hk-8-1)

GO term: protein histidine kinase activity
Catalysis of the reaction: ATP + protein L-histidine = ADP + protein phospho-L-histidine.
Identifier: GO:0004673
Synonyms: histidine kinase activity; protein-histidine kinase activity
Parent terms: is a protein kinase activity; is a phosphotransferase activity, nitrogenous group as acceptor
Child terms with annotated genes: phosphorelay sensor kinase activity (16)
